Set: DG(20:2n6/0:0/22:2n6)
Species: Homo sapiens
Database: Harmonizome dataset HMDB Metabolites of Enzymes
Link: http://www.hmdb.ca/metabolites/HMDB56312
Set type: metabolite
Association: protein-metabolite associations by manual literature curation
Measurement: association by literature curation

Genes (108):
- SGMS2 (sphingomyelin synthase 2)
- ROCK1 (Rho associated coiled-coil containing protein kinase 1)
- BRAF (B-Raf proto-oncogene, serine/threonine kinase)
- PRKD3 (protein kinase D3)
- PLPP1 (phospholipid phosphatase 1)
- MOGAT1 (monoacylglycerol O-acyltransferase 1)
- PLCH1 (phospholipase C eta 1)
- VAV2 (vav guanine nucleotide exchange factor 2)
- UNC13A (unc-13 homolog A)
- PLCZ1 (phospholipase C zeta 1)
- DAGLA (diacylglycerol lipase alpha)
- PRKCI (protein kinase C iota)
- CIT (citron rho-interacting serine/threonine kinase)
- LIPC (lipase C, hepatic type)
- PLCE1 (phospholipase C epsilon 1)
- SLC27A1 (solute carrier family 27 member 1)
- DGKA (diacylglycerol kinase alpha)
- LIPE (lipase E, hormone sensitive type)
- KSR1 (kinase suppressor of ras 1)
- PLPP3 (phospholipid phosphatase 3)
- PRKCQ (protein kinase C theta)
- TNS2 (tensin 2)
- PNLIPRP2 (pancreatic lipase related protein 2 (gene/pseudogene))
- RAPGEF2 (Rap guanine nucleotide exchange factor 2)
- AKAP13 (A-kinase anchoring protein 13)
- DGAT1 (diacylglycerol O-acyltransferase 1)
- DGAT2L6 (diacylglycerol O-acyltransferase 2 like 6)
- RASSF1 (Ras association domain family member 1)
- CDS2 (CDP-diacylglycerol synthase 2)
- RASGRP4 (RAS guanyl releasing protein 4)
- DGKH (diacylglycerol kinase eta)
- PRKCE (protein kinase C epsilon)
- PGS1 (phosphatidylglycerophosphate synthase 1)
- GAL3ST1 (galactose-3-O-sulfotransferase 1)
- PNPLA4 (patatin like domain 4, phospholipase and triacylglycerol lipase)
- TRPC6 (transient receptor potential cation channel subfamily C member 6)
- CDC42BPB (CDC42 binding protein kinase beta)
- AWAT2 (acyl-CoA wax alcohol acyltransferase 2)
- PLCG1 (phospholipase C gamma 1)
- DGKK (diacylglycerol kinase kappa)
- PRKCZ (protein kinase C zeta)
- ROCK2 (Rho associated coiled-coil containing protein kinase 2)
- ARHGAP29 (Rho GTPase activating protein 29)
- PLEKHM3 (pleckstrin homology domain containing M3)
- PLCB1 (phospholipase C beta 1)
- SGMS1 (sphingomyelin synthase 1)
- MOGAT2 (monoacylglycerol O-acyltransferase 2)
- MOGAT3 (monoacylglycerol O-acyltransferase 3)
- LPL (lipoprotein lipase)
- PLCD3 (phospholipase C delta 3)
- PNLIPRP3 (pancreatic lipase related protein 3)
- PLCB4 (phospholipase C beta 4)
- CDS1 (CDP-diacylglycerol synthase 1)
- CDIPT (CDP-diacylglycerol--inositol 3-phosphatidyltransferase)
- PRKCD (protein kinase C delta)
- PLCD4 (phospholipase C delta 4)
- AWAT1 (acyl-CoA wax alcohol acyltransferase 1)
- PRKCB (protein kinase C beta)
- PLEKHM1 (pleckstrin homology and RUN domain containing M1)
- CDC42BPG (CDC42 binding protein kinase gamma)
- GMIP (GEM interacting protein)
- DEF8 (differentially expressed in FDCP 8 homolog)
- DGAT2 (diacylglycerol O-acyltransferase 2)
- DGKG (diacylglycerol kinase gamma)
- PLCB3 (phospholipase C beta 3)
- DGKQ (diacylglycerol kinase theta)
- PLCH2 (phospholipase C eta 2)
- AGK (acylglycerol kinase)
- PRKCA (protein kinase C alpha)
- ARHGEF28 (Rho guanine nucleotide exchange factor 28)
- UNC13B (unc-13 homolog B)
- PCYT1A (phosphate cytidylyltransferase 1A, choline)
- TRPC7 (transient receptor potential cation channel subfamily C member 7)
- PRKD2 (protein kinase D2)
- PLPP2 (phospholipid phosphatase 2)
- DGKD (diacylglycerol kinase delta)
- LIPG (lipase G, endothelial type)
- PLCG2 (phospholipase C gamma 2)
- PRKCH (protein kinase C eta)
- TRPC3 (transient receptor potential cation channel subfamily C member 3)
- PNLIPRP1 (pancreatic lipase related protein 1)
- PNPLA3 (patatin like domain 3, 1-acylglycerol-3-phosphate O-acyltransferase)
- DGKB (diacylglycerol kinase beta)
- LIPF (lipase F, gastric type)
- PITPNM1 (phosphatidylinositol transfer protein membrane associated 1)
- KSR2 (kinase suppressor of ras 2)
- MYO9B (myosin IXB)
- DGKE (diacylglycerol kinase epsilon)
- CHPT1 (choline phosphotransferase 1)
- UNC13C (unc-13 homolog C)
- RASGRP1 (RAS guanyl releasing protein 1)
- VAV3 (vav guanine nucleotide exchange factor 3)
- PNPLA2 (patatin like domain 2, triacylglycerol lipase)
- PRKD1 (protein kinase D1)
- ARHGAP45 (Rho GTPase activating protein 45)
- RAF1 (Raf-1 proto-oncogene, serine/threonine kinase)
- STAC3 (SH3 and cysteine rich domain 3)
- PNLIP (pancreatic lipase)
- ARHGEF2 (Rho/Rac guanine nucleotide exchange factor 2)
- PLCD1 (phospholipase C delta 1)
- CDC42BPA (CDC42 binding protein kinase alpha)
- ARAF (A-Raf proto-oncogene, serine/threonine kinase)
- CEL (carboxyl ester lipase)
- RASGRP2 (RAS guanyl releasing protein 2)
- DGKI (diacylglycerol kinase iota)
- DAGLB (diacylglycerol lipase beta)
- PRKCG (protein kinase C gamma)
- PLCB2 (phospholipase C beta 2)
